Organism: Homo sapiens
Source: Enrichr library DisGeNET
Set type: genes associated with a disease
Resource: https://www.disgenet.org

Genes (15):
DES, WT1, EWSR1, CCNB3, CIC, DUX4, SLC29A4, KTWS, IL15, BCOR, IL2, PDGFA, IGF1R, LRRC15, TSPAN7

Gene set: Desmoplastic Small Round Cell Tumor
